# PMC5006394 F2

Organism: Homo sapiens
Source: Enrichr library PFOCR Pathways 2023
Set type: genes read from a pathway figure of a published paper
Resource: https://pfocr.wikipathways.org/

Genes (10):
- FOXP3 (forkhead box P3)
- HIF1A (hypoxia inducible factor 1 subunit alpha)
- FOXO1 (forkhead box O1)
- PTEN (phosphatase and tensin homolog)
- MTOR (mechanistic target of rapamycin kinase)
- CD28 (CD28 molecule)
- CTLA4 (cytotoxic T-lymphocyte associated protein 4)
- EZH2 (enhancer of zeste 2 polycomb repressive complex 2 subunit)
- FOXO3 (forkhead box O3)
- SIRT1 (sirtuin 1)

Study: PMC5006394
